Compound: TENOXICAM
Species: Homo sapiens
Database: Probes & Drugs

Targets (8):
- CYP2C9 (cytochrome P450 family 2 subfamily C member 9): biochemical pActivity 5.6
- FBXO3 (F-box protein 3): biochemical pActivity 4.82
- FFP: biochemical pActivity 4.62
- GAA (alpha glucosidase): biochemical pActivity 6.0
- KDM4E (lysine demethylase 4E): biochemical pActivity 5.05
- PTGS1 (prostaglandin-endoperoxide synthase 1): inhibitor; cellular pActivity 5.94
- PTGS2 (prostaglandin-endoperoxide synthase 2): inhibitor
- RORC (RAR related orphan receptor C): biochemical pActivity 4.5
